Curated Gene Ontology annotations of one organism
Evidence codes: EXP inferred from experiment

cholestanetetraol 26-dehydrogenase activity (molecular function, GO:0047748)
- vdh (Vitamin D(3) 25-hydroxylase): enables, EXP PMID:19450562

Organism: Pseudonocardia autotrophica
